Organism: Rattus norvegicus
Source: Alliance of Genome Resources disease annotations
Evidence codes: IEA electronic annotation

Associated genes (1):
- Sh3kbp1 (SH3 domain-containing kinase-binding protein 1): implicated via orthology, IEA based on SH3KBP1 (Hsa)

Disease: immunodeficiency 61
A B cell deficiency characterized by onset in early childhood of recurrent infections due to an intrinsic defect in the ability of B cells to produce antibodies that has material basis in hemizygous mutation in the SH3KBP1 gene on chromosome Xp22.12.
Identifier: DOID:0111999
Synonyms: AGMX2; IMD61; SH3KBP1-RELATED CONDITION; XLA2; X-linked agammaglobulinemia type 2
Parent terms: is a autosomal recessive disease; is a X-linked agammaglobulinemia; is a B cell deficiency
